# epidermis stratum granulosum hyperplasia

Organism: Mus musculus
Source: Mouse Genome Informatics, Mammalian Phenotype annotations of single-gene genotypes

increase in the number of normal cells in normal arrangement in the epidermal stratum granulosum, typically resulting in increased size

Genes whose perturbation gives this phenotype (2):
- Fgfr2 (fibroblast growth factor receptor 2): Fgfr2<tm3Ewj>/Fgfr2<+> PMID:22585574
- Hr (Hr, lysine demethylase and nuclear receptor corepressor): Hr<rh-R>/Hr<rh-R> PMID:20080498

Identifier: MP:0009601
Synonyms: epidermal granular layer hyperplasia; granular layer hyperplasia; hyperplastic epidermal stratum granulosum; stratum granulosum hyperplasia
Parent terms: is a abnormal epidermis stratum granulosum morphology
